Gene class: Elevated expression in eccentric medium spiny neuron (brain cell type)
Species: Homo sapiens
Database: Human Protein Atlas

Genes (114):
- ADCY5 (adenylate cyclase 5): (cell type enhanced, 336.9 nCPM)
- ADRA2B (adrenoceptor alpha 2B): (cell type enhanced, 1.9 nCPM)
- AMBN (ameloblastin): (cell type enhanced, 1.2 nCPM)
- ANKRD55 (ankyrin repeat domain 55): (group enriched, 105.6 nCPM)
- ARHGAP18 (Rho GTPase activating protein 18): (cell type enhanced, 297.7 nCPM)
- BSPRY (B-box and SPRY domain containing): (cell type enhanced, 16.4 nCPM)
- C4orf54 (chromosome 4 open reading frame 54): (group enriched, 4.9 nCPM)
- C6orf141 (chromosome 6 open reading frame 141): (group enriched, 75.2 nCPM)
- CACNG5 (calcium voltage-gated channel auxiliary subunit gamma 5): (cell type enhanced, 58.5 nCPM)
- CASZ1 (castor zinc finger 1): (cell type enhanced, 51.2 nCPM)
- CCDC196 (coiled-coil domain containing 196): (cell type enhanced, 56.7 nCPM)
- CHRM5 (cholinergic receptor muscarinic 5): (cell type enhanced, 130.6 nCPM)
- CIMAP2 (ciliary microtubule associated protein 2): (cell type enhanced, 5.9 nCPM)
- CTSV (cathepsin V): (cell type enhanced, 5.5 nCPM)
- DCLK3 (doublecortin like kinase 3): (cell type enhanced, 45.7 nCPM)
- DDN (dendrin): (cell type enhanced, 27.2 nCPM)
- DIRAS3 (DIRAS family GTPase 3): (cell type enhanced, 79.4 nCPM)
- DLK1 (delta like non-canonical Notch ligand 1): (group enriched, 8.3 nCPM)
- DLX2 (distal-less homeobox 2): (cell type enhanced, 7.6 nCPM)
- DLX6 (distal-less homeobox 6): (group enriched, 14.5 nCPM)
- DNAH8 (dynein axonemal heavy chain 8): (cell type enhanced, 23.4 nCPM)
- DRAXIN (dorsal inhibitory axon guidance protein): (cell type enhanced, 15.1 nCPM)
- DRD1 (dopamine receptor D1): (group enriched, 118.5 nCPM)
- EPHA6 (EPH receptor A6): (cell type enhanced, 3566.6 nCPM)
- ERBB4 (erb-b2 receptor tyrosine kinase 4): (cell type enhanced, 8570.1 nCPM)
- EYA2 (EYA transcriptional coactivator and phosphatase 2): (cell type enhanced, 217.0 nCPM)
- FAM110C (family with sequence similarity 110 member C): (cell type enhanced, 16.8 nCPM)
- FNDC9 (fibronectin type III domain containing 9): (cell type enhanced, 8.8 nCPM)
- FOXP2 (forkhead box P2): (cell type enhanced, 2928.9 nCPM)
- FRMD7 (FERM domain containing 7): (cell type enhanced, 14.7 nCPM)
- GABRG3 (gamma-aminobutyric acid type A receptor subunit gamma3): (cell type enhanced, 1425.8 nCPM)
- GABRQ (gamma-aminobutyric acid type A receptor subunit theta): (cell type enhanced, 79.3 nCPM)
- GAD2 (glutamate decarboxylase 2): (group enriched, 254.3 nCPM)
- GBX1 (gastrulation brain homeobox 1): (group enriched, 2.1 nCPM)
- GDNF (glial cell derived neurotrophic factor): (cell type enhanced, 5.5 nCPM)
- GFRA1 (GDNF family receptor alpha 1): (cell type enhanced, 189.2 nCPM)
- GNAL (G protein subunit alpha L): (cell type enhanced, 743.1 nCPM)
- GPAT2 (glycerol-3-phosphate acyltransferase 2, mitochondrial): (cell type enhanced, 2.7 nCPM)
- GPR101 (G protein-coupled receptor 101): (group enriched, 10.1 nCPM)
- GPR149 (G protein-coupled receptor 149): (cell type enhanced, 282.1 nCPM)
- GPR88 (G protein-coupled receptor 88): (group enriched, 87.9 nCPM)
- HS6ST2 (heparan sulfate 6-O-sulfotransferase 2): (cell type enhanced, 275.3 nCPM)
- HTR1D (5-hydroxytryptamine receptor 1D): (cell type enhanced, 8.1 nCPM)
- IL17RE (interleukin 17 receptor E): (cell type enhanced, 31.6 nCPM)
- ISM2 (isthmin 2): (group enriched, 10.0 nCPM)
- KCNH4 (potassium voltage-gated channel subfamily H member 4): (group enriched, 65.1 nCPM)
- LDAF1 (lipid droplet assembly factor 1): (cell type enhanced, 34.7 nCPM)
- LECT2 (leukocyte cell derived chemotaxin 2): (cell type enhanced, 14.0 nCPM)
- LOXHD1 (lipoxygenase homology PLAT domains 1): (cell type enhanced, 53.4 nCPM)
- LUZP2 (leucine zipper protein 2): (cell type enhanced, 2215.3 nCPM)
- MEIS2 (Meis homeobox 2): (cell type enhanced, 2454.7 nCPM)
- MRAP2 (melanocortin 2 receptor accessory protein 2): (cell type enhanced, 137.7 nCPM)
- MUC19 (mucin 19, oligomeric (gene/pseudogene)): (cell type enhanced, 7.6 nCPM)
- NMBR (neuromedin B receptor): (cell type enhanced, 30.8 nCPM)
- NPFFR2 (neuropeptide FF receptor 2): (cell type enriched, 296.7 nCPM)
- NPPB (natriuretic peptide B): (group enriched, 5.8 nCPM)
- NR1I3 (nuclear receptor subfamily 1 group I member 3): (group enriched, 2.5 nCPM)
- NRG1 (neuregulin 1): (cell type enhanced, 5760.1 nCPM)
- OPN4 (opsin 4): (cell type enhanced, 17.2 nCPM)
- OPRM1 (opioid receptor mu 1): (cell type enhanced, 374.0 nCPM)
- OTOF (otoferlin): (group enriched, 169.3 nCPM)
- PBX3 (PBX homeobox 3): (cell type enhanced, 1632.7 nCPM)
- PCDH11X (protocadherin 11 X-linked): (cell type enhanced, 3107.9 nCPM)
- PCDH11Y (protocadherin 11 Y-linked): (cell type enhanced, 571.7 nCPM)
- PCP4L1 (Purkinje cell protein 4 like 1): (group enriched, 53.2 nCPM)
- PDIA5 (protein disulfide isomerase family A member 5): (cell type enhanced, 94.2 nCPM)
- PDYN (prodynorphin): (cell type enhanced, 39.2 nCPM)
- PEG10 (paternally expressed 10): (cell type enhanced, 216.7 nCPM)
- PENK (proenkephalin): (group enriched, 116.6 nCPM)
- PHACTR1 (phosphatase and actin regulator 1): (cell type enhanced, 7764.7 nCPM)
- PKP1 (plakophilin 1): (cell type enhanced, 1.5 nCPM)
- POU3F4 (POU class 3 homeobox 4): (cell type enhanced, 17.9 nCPM)
- PPP1R1B (protein phosphatase 1 regulatory inhibitor subunit 1B): (group enriched, 84.3 nCPM)
- PRSS35 (serine protease 35): (cell type enhanced, 9.8 nCPM)
- PTPRQ (protein tyrosine phosphatase receptor type Q): (cell type enhanced, 99.9 nCPM)
- RARB (retinoic acid receptor beta): (cell type enhanced, 647.3 nCPM)
- RASGRP1 (RAS guanyl releasing protein 1): (cell type enhanced, 296.2 nCPM)
- RD3 (RD3 regulator of GUCY2D): (cell type enhanced, 8.3 nCPM)
- RGS9 (regulator of G protein signaling 9): (cell type enhanced, 180.9 nCPM)
- RXFP1 (relaxin family peptide receptor 1): (group enriched, 431.9 nCPM)
- RXRG (retinoid X receptor gamma): (cell type enhanced, 44.3 nCPM)
- SCN5A (sodium voltage-gated channel alpha subunit 5): (cell type enhanced, 37.8 nCPM)
- SDR42E1 (short chain dehydrogenase/reductase family 42E, member 1): (cell type enhanced, 1.8 nCPM)
- SEMA3A (semaphorin 3A): (cell type enhanced, 239.1 nCPM)
- SEMA5B (semaphorin 5B): (cell type enhanced, 277.9 nCPM)
- SEMA6D (semaphorin 6D): (cell type enhanced, 1517.4 nCPM)
- SIX3 (SIX homeobox 3): (group enriched, 48.3 nCPM)
- SLC32A1 (solute carrier family 32 member 1): (group enriched, 28.7 nCPM)
- SLC35D3 (solute carrier family 35 member D3): (group enriched, 7.4 nCPM)
- SLC35F1 (solute carrier family 35 member F1): (cell type enhanced, 2028.3 nCPM)
- SLC35F4 (solute carrier family 35 member F4): (cell type enhanced, 642.1 nCPM)
- SMIM32 (small integral membrane protein 32): (cell type enhanced, 5.5 nCPM)
- SMPDL3B (sphingomyelin phosphodiesterase acid like 3B): (cell type enhanced, 5.8 nCPM)
- SORCS1 (sortilin related VPS10 domain containing receptor 1): (cell type enhanced, 1099.4 nCPM)
- SORCS2 (sortilin related VPS10 domain containing receptor 2): (cell type enhanced, 372.5 nCPM)
- SOWAHA (sosondowah ankyrin repeat domain family member A): (cell type enhanced, 26.6 nCPM)
- SP9 (Sp9 transcription factor): (cell type enhanced, 16.9 nCPM)
- STC1 (stanniocalcin 1): (group enriched, 14.1 nCPM)
- SV2C (synaptic vesicle glycoprotein 2C): (cell type enhanced, 542.8 nCPM)
- SYNDIG1L (synapse differentiation inducing 1 like): (group enriched, 34.2 nCPM)
- SYT10 (synaptotagmin 10): (cell type enhanced, 123.0 nCPM)
- SYTL5 (synaptotagmin like 5): (cell type enhanced, 237.8 nCPM)
- TAC1 (tachykinin precursor 1): (group enriched, 293.8 nCPM)
- TACR1 (tachykinin receptor 1): (cell type enhanced, 156.4 nCPM)
- TH (tyrosine hydroxylase): (cell type enhanced, 6.4 nCPM)
- TMEM196 (transmembrane protein 196): (cell type enhanced, 168.3 nCPM)
- TSHZ1 (teashirt zinc finger homeobox 1): (cell type enhanced, 476.0 nCPM)
- TSPEAR (thrombospondin type laminin G domain and EAR repeats): (cell type enhanced, 9.7 nCPM)
- TTC22 (tetratricopeptide repeat domain 22): (cell type enhanced, 7.3 nCPM)
- VAX1 (ventral anterior homeobox 1): (cell type enhanced, 11.8 nCPM)
- VSTM2A (V-set and transmembrane domain containing 2A): (cell type enhanced, 63.8 nCPM)
- WFS1 (wolframin ER transmembrane glycoprotein): (cell type enhanced, 81.8 nCPM)
- WNT7A (Wnt family member 7A): (cell type enhanced, 19.9 nCPM)
- ZNF804B (zinc finger protein 804B): (cell type enhanced, 1344.8 nCPM)
